Disease: keratosis pilaris atrophicans
Species: Drosophila melanogaster
Database: Alliance of Genome Resources disease annotations
Description: An ichthyosis that is characterized by perifollicular keratosis and inflammation that progresses to atrophy and scarring of the facial skin.
Identifier: DOID:0080751
Synonyms: KPA
Parent terms: is a autosomal recessive disease; is a ichthyosis
Child terms with annotated genes: keratosis follicularis spinulosa decalvans (2)
Evidence codes: IEA electronic annotation

Associated genes (1):
- LRP1 (LDL receptor protein 1): implicated via orthology, IEA based on LRP1 (Hsa)

Further genes annotated to more specific terms (2):
- Gnpnat (Glucosamine-phosphate N-acetyltransferase)
- S2P (site-2 protease)
